Organism: Homo sapiens
Source: Harmonizome dataset Reactome Pathways 2024
Set type: pathway
Association: protein-pathway associations from curated pathways
Measurement: association by literature curation

Genes (18):
- BTK (Bruton tyrosine kinase)
- CD14 (CD14 molecule)
- CD36 (CD36 molecule (CD36 blood group))
- FGA (fibrinogen alpha chain)
- FGB (fibrinogen beta chain)
- FGG (fibrinogen gamma chain)
- HMGB1 (high mobility group box 1)
- IRAK4 (interleukin 1 receptor associated kinase 4)
- LY96 (lymphocyte antigen 96)
- MYD88 (MYD88 innate immune signal transduction adaptor)
- S100A1 (S100 calcium binding protein A1)
- S100A8 (S100 calcium binding protein A8)
- S100A9 (S100 calcium binding protein A9)
- TIRAP (TIR domain containing adaptor protein)
- TLR1 (toll like receptor 1)
- TLR2 (toll like receptor 2)
- TLR4 (toll like receptor 4)
- TLR6 (toll like receptor 6)

Set: IRAK4 deficiency (TLR2/4)
Link: https://reactome.org/PathwayBrowser/#/R-HSA-5603041
